Kinase: CSNK1D.CK1D (casein kinase 1 delta)
Species: Homo sapiens
Database: PTMsigDB
Category: kinase substrate sites from in vitro kinase-to-phosphosite screens

Substrates and sites (159):
- ACBD3: S393
- AFTPH: S508
- AIFM1: S112
- AIP: S43
- ALDOA: S17; S354
- ALPP: T117
- AMPD2: S109
- ANKHD1: S101; S105
- ANXA2: S127; T31
- ANXA5: S37
- APEX1: T19
- ARFGAP1 (ARF GTPase activating protein 1): S348
- ARHGAP18: S209
- ARHGDIA: S24
- ATP1A1: S217
- C1QBP: S201; S205
- CALR: S195
- CALU: S300
- CAPN1: S474
- CAPZA1: S9
- CAST: S658
- CBFB: S176
- CCAR2 (cell cycle and apoptosis regulator 2): S675; S678; S681
- CCT2 (chaperonin containing TCP1 subunit 2): T474
- CFL1: S156; S160
- CHMP2A (charged multivesicular body protein 2A): S203
- CKB: S163
- CLASP1: S246
- CLASP2: S14
- CLIC4: S236; S245
- CLNS1A: S102; S197; S198; T223
- CLTC: S1494
- CMPK1: S180
- CNN2: S217
- CNOT12: S1331
- CPOX: S112
- CPS1: S1090; S863
- CPSF2: S423
- CSE1L: S366
- CTPS1: S578; T581
- DAB2: S193
- DCTN1: S380
- DDX39B: T20
- DHX9: S125
- DIABLO (diablo IAP-binding mitochondrial protein): S177
- EEF1D: S162; T129
- EIF2S2: T111
- EIF3B: S185
- EIF3J (eukaryotic translation initiation factor 3 subunit J): S20
- EIF4H: S13
- EIF5B: S113
- ERO1A: S145
- FASN: S1129
- GCSH: S160
- GIT1: S385; S388
- GPS1: S470
- H7BZJ3: S1
- HAX1: S141; S144
- HBS1L: S67
- HDAC2: S392; S394
- HDGF: S239
- HNRNPF: S107
- HNRNPH1: S281
- HP1BP3: S442
- HSP90AA1: S476
- HSP90AB1: S718
- HSPA4: S415
- HSPA4L: S508
- HSPA8: S221
- HSPH1: S811
- HTATSF1: S600; S607
- HYPK: S65
- ILF3: S190
- IPO5 (importin 5): S845
- KIF1C: S674
- KPNA4 (karyopherin subunit alpha 4): S60
- LARP7: S261
- LMO7: S372; S375
- LRBA: S1231
- MAGED2: S128
- MAP4: S5; T11
- MCM6: S268; S271; S758
- MDH1 (malate dehydrogenase 1): S243
- MOB4: S191
- MPHOSPH10: S171
- MYH10: S1013
- NACC1: S175
- NAP1L1: S10
- NAP1L4: S12; S121; S125
- NME1: S120; S125
- NOLC1: S638
- NRDC: S96
- NSRP1: S248; S254
- NSUN2: S689
- NUCKS1 (nuclear casein kinase and cyclin dependent kinase substrate 1): S144; S113
- NUP98 (nucleoporin 98 and 96 precursor): S625
- NXF1: S62
- OTUB1 (OTU deubiquitinase, ubiquitin aldehyde binding 1): S16
- P4HB: S88
- PACSIN3: S327; T324
- PDIA3: S163
- PDIA4: S468
- PDXDC1: S688
- PEBP1: S99
- PGK1: S387
- PKM: S100; T95
- PLA2G4A (phospholipase A2 group IVA): S454
- PLIN3: S136; S205; S93; T204
- PODXL2 (podocalyxin like 2): S486
- PPP6R3: S537
- PRDX6: S186
- PRKAR2A: S80; T104
- PRRC2A: S1089; S1092
- PRRC2C: S1246; S1248
- PSMA3: S243
- PSMD3: T55
- PTMA: T14
- PWP1 (PWP1 homolog, endonuclein): S59
- Q68D20: S161
- RBM39: S314
- RBMX: S319
- RCN2: S146; T137
- RETREG3: S118; S125
- RPL4 (ribosomal protein L4): S55
- RPS11: T6
- RPS27A: T55
- RPS3: S35
- RPS3A: S237
- RPSA: S75
- RRP15: S67
- SEPTIN9: S83
- SERBP1: S391; S394
- SHMT2: S396
- SLC1A5 (solute carrier family 1 member 5): S307; S311
- SLC4A1AP (solute carrier family 4 member 1 adaptor protein): S709; S712
- SLC7A5 (solute carrier family 7 member 5): S35
- SMARCA4: S699
- SMARCA5: S825
- SPTBN1: S1447
- ST13: S76; S79
- STRAP: S348; S351
- SUB1: S19
- TFRC: S7; S10
- TIMM13 (translocase of inner mitochondrial membrane 13): S7
- TMOD3: S25
- TNPO1: S331; T327
- TPD52L2: S21; T23
- TXLNG: S86
- UBXN7: S285; S288
- USP10: S624
- USP14: S457
- UTP18: S210
- VCP: S37
- VIM: S459
- WDR81: S670
- XPO1: T1030
- YWHAB: T32
- YWHAE: S210; S213
- YWHAQ: T30
